Engulfment and cell motility proteins (ELMO)
Homo sapiens, HGNC gene groups

ELMO (Engulfment and Cell Motility) is a family of related proteins (~82 kDa) involved in intracellular signalling networks. These proteins have no intrinsic catalytic activity and instead function as adaptors which can regulate the activity of other proteins through their ability to mediate protein-protein interactions.

Identifier: HGNC group 543
Parent terms: subgroup of Armadillo like helical domain containing (ARMH); subgroup of ELMO domain containing (ELMOD)

Members (3):
- ELMO1 (engulfment and cell motility 1)
- ELMO2 (engulfment and cell motility 2)
- ELMO3 (engulfment and cell motility 3)
